Organism: Homo sapiens
Source: GenCC gene-disease validity submissions

Genes (1):
- CLCN1 (chloride voltage-gated channel 1): strong (autosomal dominant, Genomics England PanelApp); strong (autosomal dominant, Labcorp Genetics (formerly Invitae)) PMID:9736777 PMID:17932099

Disease: myotonia congenita, autosomal dominant
Identifier: MONDO:0008055
